heterocyclic compound binding
Gallus gallus, Gene Ontology annotations

Binding to heterocyclic compound.

Identifier: GO:1901363
Parent terms: is a small molecule binding
Child terms with annotated genes: nucleotide binding (1618); nucleoside binding (6); nucleobase binding (4); folic acid binding (3); vitamin E binding (1); biotin binding (10); thiamine binding (1); thiamine pyrophosphate binding (7); L-ascorbic acid binding (15); cobalamin binding (5); serotonin binding (10); vitamin B6 binding (48); ADP-D-ribose binding (3); coenzyme A binding (1); acyl-CoA binding (13); riboflavin binding (1); enterobactin binding (1)
Aspect: molecular function
Further genes annotated only to more specific terms: 1729
Evidence codes: IEA electronic annotation

Genes annotated directly (1):
- PDE4D (phosphodiesterase 4D): enables, IEA
